Organism: Homo sapiens
Source: miEAA, miRWalk GO mature

microRNAs (28):
- hsa-let-7a-5p
- hsa-let-7b-5p
- hsa-let-7e-5p
- hsa-miR-10b-5p
- hsa-miR-1229-3p
- hsa-miR-149-5p
- hsa-miR-155-5p
- hsa-miR-18a-3p
- hsa-miR-192-5p
- hsa-miR-193b-3p
- hsa-miR-195-5p
- hsa-miR-196a-5p
- hsa-miR-20a-3p
- hsa-miR-211-5p
- hsa-miR-221-3p
- hsa-miR-222-3p
- hsa-miR-29a-3p
- hsa-miR-30a-5p
- hsa-miR-340-5p
- hsa-miR-370-3p
- hsa-miR-423-5p
- hsa-miR-484
- hsa-miR-590-3p
- hsa-miR-744-5p
- hsa-miR-9-5p
- hsa-miR-92a-3p
- hsa-miR-92b-3p
- hsa-miR-99a-5p

microRNA set: GO0022011 myelination in peripheral nervous system
